10-cis-heptadecenoyl-CoA degradation
Saccharomyces cerevisiae, YeastCyc, ConsensusPathDB

Genes (5):
- ECI1 (dodecenoyl-CoA isomerase)
- FOX2 (bifunctional hydroxyacyl-CoA dehydrogenase/enoyl-CoA hydratase FOX2)
- POT1 (acetyl-CoA C-acyltransferase)
- POX1 (acyl-CoA oxidase)
- SPS19 (2,4-dienoyl-CoA reductase (NADPH))
